# Myocytes

Organism: Homo sapiens
Source: PanglaoDB
Organ: Skeletal muscle
Germ layer: Mesoderm

Canonical markers (1):
- CHODL (chondrolectin)

Other markers (87):
ACTA1, ACTC1, ACTN2, ACTN3, ADAM12, ANKRD1, ANKRD2, ARHGAP26, CAPZA3, CAV3, CDH15, CKM, CLOCK, CMKLR1, CXCR4, DES, DLL1, DMD, DOCK1, DOCK5, EDN1, ENO3, FHL2, FLNC, GATA4,
GATA5, IL4, IQSEC1, ITGA3, ITGA7, LAMA2, LAMB1, LDB1, LDB3, MEF2A, MEF2B, MEF2D, MMP2, MMP9, MRC1, MSTN, MYF5, MYF6, MYH1, MYH14, MYH4, MYH7, MYH8, MYL1, MYL11,
MYOD1, MYOG, MYOZ1, NBR1, NEB, NID1, NID2, NOTCH3, NPHS1, NPPA, NPPB, PAX3, PAX7, PLD1, POPDC2, PRKCQ, PTGIR, PTK2, PXN, PYGM, SIX1, SIX4, SULF1, TCAP, THBS4,
TMOD4, TNNC1, TNNC2, TNNI1, TNNI2, TNNT1, TNNT3, TPM2, TRIO, TTN, WASHC1, WIPF1
